# regulation of toll-like receptor 4 signaling pathway

Organism: Homo sapiens
Source: Gene Ontology annotations
Aspect: biological process
Evidence codes: IDA direct assay; IEA electronic annotation; ISS sequence or structural similarity

Any process that modulates the frequency, rate, or extent of toll-like receptor 4 signaling pathway.

Genes annotated directly (3):
- APPL2 (adaptor protein, phosphotyrosine interacting with PH domain and leucine zipper 2): involved in, ISS; IEA
- APPL1 (adaptor protein, phosphotyrosine interacting with PH domain and leucine zipper 1): involved in, ISS; IEA
- PIK3R1 (phosphoinositide-3-kinase regulatory subunit 1): involved in, IDA PMID:19289601

Further genes annotated to more specific terms (34):
MIR708, HMGB1, MIR200C, F2RL1, TIRAP, NINJ1, LTF, LYN, DAB2IP, MFHAS1, MIR140, NR1H3, TNFAIP3, PTPN22, MIR149, MIR20A, ACOD1, SQSTM1, MIR200B, CD14, TICAM2, RAB7B, LBP, TRIM32, IFI35,
BPIFB1, LILRA2, MIR146A, WDFY1, NR1D1, TAX1BP1, ZNRF1, CD36, TREM2

Identifier: GO:0034143
Synonyms: regulation of TLR4 signaling pathway; regulation of toll-like receptor 4 signalling pathway
Parent terms: is a regulation of pattern recognition receptor signaling pathway
Regulates: regulates toll-like receptor 4 signaling pathway
Child terms with annotated genes: negative regulation of toll-like receptor 4 signaling pathway (21); positive regulation of toll-like receptor 4 signaling pathway (15)
